Organism: Homo sapiens
Source: DrugCentral

Targets (35):
- HTR1B (5-hydroxytryptamine receptor 1B): agonist; pKi 8.3; gpcr
- CHRM4 (cholinergic receptor muscarinic 4): pKi 5.796; gpcr
- HTR2A (5-hydroxytryptamine receptor 2A): antagonist; mechanism of action; pKi 9.4; gpcr
- ADRA2A (adrenoceptor alpha 2A): pKi 6.3; gpcr
- ADRA1A (adrenoceptor alpha 1A): pKi 8; gpcr
- HTR1A (5-hydroxytryptamine receptor 1A): pEC50 8.47; gpcr
- ADRA2C (adrenoceptor alpha 2C): pKi 7.114; gpcr
- KCNH2 (potassium voltage-gated channel subfamily H member 2): pIC50 6.92; ion channel
- HTR2C (5-hydroxytryptamine receptor 2C): antagonist; pKi 8.89; gpcr
- DRD3 (dopamine receptor D3): antagonist; pKi 8.14; gpcr
- HTR1D (5-hydroxytryptamine receptor 1D): pKi 8.7; gpcr
- HRH2 (histamine receptor H2): pKi 5.456; gpcr
- SLC6A2 (solute carrier family 6 member 2): pKi 7.357; transporter
- SLC6A4 (solute carrier family 6 member 4): pIC50 7; transporter
- DRD5 (dopamine receptor D5): pKi 6.818; gpcr
- HTR1E (5-hydroxytryptamine receptor 1E): pKi 6.44; gpcr
- HRH1 (histamine receptor H1): pKi 7.33; gpcr
- HTR5A (5-hydroxytryptamine receptor 5A): pKi 6.536; gpcr
- ADRB1 (adrenoceptor beta 1): pKi 5.59; gpcr
- DRD4 (dopamine receptor D4): antagonist; pKi 7.3; gpcr
- ADRB2 (adrenoceptor beta 2): pKi 5.301; gpcr
- HTR2B (5-hydroxytryptamine receptor 2B): pKi 7.565; gpcr
- HTR3A (5-hydroxytryptamine receptor 3A): pKi 6.4; ion channel
- CHRM3 (cholinergic receptor muscarinic 3): pKi 5; gpcr
- SLC6A3 (solute carrier family 6 member 3): transporter
- HTR6 (5-hydroxytryptamine receptor 6): pKi 7.22; gpcr
- CHRM2 (cholinergic receptor muscarinic 2): pKi 5.523; gpcr
- HTR7 (5-hydroxytryptamine receptor 7): pKi 8.3; gpcr
- ADRA1B (adrenoceptor alpha 1B): pKi 8.046; gpcr
- CHRM1 (cholinergic receptor muscarinic 1): pKi 6.55; gpcr
- CHRM5 (cholinergic receptor muscarinic 5): pKi 5.796; gpcr
- ADRA2B (adrenoceptor alpha 2B): pKi 7.319; gpcr
- H1-0 (H1.0 linker histone): pKi 7.82; nuclear other
- DRD1 (dopamine receptor D1): pKi 8.02; gpcr
- DRD2 (dopamine receptor D2): antagonist; mechanism of action; pKi 8.32; gpcr

Compound: ziprasidone
